# Golgi medial cisterna membrane (GO:1990675)

Organism: Homo sapiens
Source: miEAA, GO Annotations indirect mature

microRNAs (29):
- hsa-miR-122-5p
- hsa-miR-1248
- hsa-miR-1267
- hsa-miR-1304-3p
- hsa-miR-143-5p
- hsa-miR-1470
- hsa-miR-204-5p
- hsa-miR-3135b
- hsa-miR-3650
- hsa-miR-3652
- hsa-miR-3664-5p
- hsa-miR-367-5p
- hsa-miR-4423-5p
- hsa-miR-4430
- hsa-miR-4446-5p
- hsa-miR-451b
- hsa-miR-4639-3p
- hsa-miR-4667-3p
- hsa-miR-4701-5p
- hsa-miR-4755-5p
- hsa-miR-5006-3p
- hsa-miR-504-3p
- hsa-miR-5698
- hsa-miR-642a-5p
- hsa-miR-6499-3p
- hsa-miR-6501-5p
- hsa-miR-6794-3p
- hsa-miR-6823-5p
- hsa-miR-744-3p
